# chemical compound accumulation: increased (arsenite(3-))

Organism: Saccharomyces cerevisiae S288C
Source: Saccharomyces Genome Database phenotype annotations

Genes whose perturbation gives this phenotype (2):
- ARR1 (Arr1p): null, classical genetics, increased absorption of As(III) compared to wildtype; 8% vs 5% PMID:18439143
- ARR3 (Arr3p): reduction of function, classical genetics, sodium arsenite (1mM), high-level intracellular accumulation of As(III) relative to wt, but less than observed in the null  PMID:37224717; reduction of function, classical genetics, sodium arsenite (1mM), slight increase in the intracellular accumulation of As(III) relative to wt, but a large reduction r PMID:37224717

Parent terms: is a chemical compound accumulation: increased
